Gene list: deafness
Organism: Homo sapiens
Source: Enrichr library OMIM Disease
Set type: genes associated with a disease
Resource: http://www.omim.org/downloads

Genes (107):
- ACTG1 (actin gamma 1)
- ADCY1 (adenylate cyclase 1)
- ADFN (albinism-deafness syndrome)
- AIFM1 (apoptosis inducing factor mitochondria associated 1)
- ATP2B2 (ATPase plasma membrane Ca2+ transporting 2)
- ATP6V1B1 (ATPase H+ transporting V1 subunit B1)
- CCDC50 (coiled-coil domain containing 50)
- CD151 (CD151 molecule (Raph blood group))
- CDH23 (cadherin related 23)
- CEMIP (cell migration inducing hyaluronidase 1)
- CLDN14 (claudin 14)
- COCH (cochlin)
- COL11A2 (collagen type XI alpha 2 chain)
- COL2A1 (collagen type II alpha 1 chain)
- CRYM (crystallin mu)
- DCDC2 (doublecortin domain containing 2)
- DEL15Q15.3 (Deafness and male infertility)
- DFCTRPS (Deafness, cataract, retinitis pigmentosa, and sperm abnormalities)
- DFNA16 (deafness, autosomal dominant 16)
- DFNA18 (deafness, autosomal dominant 18)
- DFNA24 (deafness, autosomal dominant 24)
- DFNA30 (deafness, autosomal dominant 30)
- DFNA31 (deafness, autosomal dominant 31)
- DFNA49 (deafness, autosomal dominant 49)
- DFNA53 (deafness, autosomal dominant 53)
- DFNA59 (deafness, autosomal dominant 59)
- DFNB13 (deafness, autosomal recessive 13)
- DFNB14 (deafness, autosomal recessive 14)
- DFNB17 (deafness, autosomal recessive 17)
- DFNB20 (deafness, autosomal recessive 20)
- DFNB27 (deafness, autosomal recessive 27)
- DFNB33 (deafness, autosomal recessive 33)
- DFNB38 (deafness, autosomal recessive 38)
- DFNB40 (deafness, autosomal recessive 40)
- DFNB45 (deafness, autosomal recessive 45)
- DFNB46 (deafness, autosomal recessive 46)
- DFNB47 (deafness, autosomal recessive 47)
- DFNB5 (deafness, autosomal recessive 5)
- DFNB51 (deafness, autosomal recessive 51)
- DFNB55 (deafness, autosomal recessive 55)
- DFNB62 (deafness, autosomal recessive 62)
- DFNB65 (deafness, autosomal recessive 65)
- DFNX3 (deafness, X-linked 3)
- DFNY1 (deafness, Y-linked 1)
- DIAPH1 (diaphanous related formin 1)
- DLX5 (distal-less homeobox 5)
- DSPP (dentin sialophosphoprotein)
- ESPN (espin)
- ESRRB (estrogen related receptor beta)
- EYA4 (EYA transcriptional coactivator and phosphatase 4)
- FGF3 (fibroblast growth factor 3)
- GAB1 (GRB2 associated binding protein 1)
- GATA3 (GATA binding protein 3)
- GIPC3 (GIPC PDZ domain containing family member 3)
- GJB2 (gap junction protein beta 2)
- GJB3 (gap junction protein beta 3)
- GJB6 (gap junction protein beta 6)
- GRHL2 (grainyhead like transcription factor 2)
- GSDME (gasdermin E)
- HGF (hepatocyte growth factor)
- IGF1 (insulin like growth factor 1)
- JAG1 (jagged canonical Notch ligand 1)
- KCNQ4 (potassium voltage-gated channel subfamily Q member 4)
- LHFPL5 (LHFPL tetraspan subfamily member 5)
- LMX1A (LIM homeobox transcription factor 1 alpha)
- LRTOMT (leucine rich transmembrane and O-methyltransferase domain containing)
- MARVELD2 (MARVEL domain containing 2)
- METTL13 (methyltransferase 13, eEF1A N-terminus and K55)
- MPDMRS
- MYH14 (myosin heavy chain 14)
- MYH9 (myosin heavy chain 9)
- MYO15A (myosin XVA)
- MYO1A (myosin IA)
- MYO3A (myosin IIIA)
- MYO6 (myosin VI)
- MYO7A (myosin VIIA)
- NEDE (nephropathy, progressive, with deafness)
- OASD (ocular albinism and sensorineural deafness)
- OPA1 (OPA1 mitochondrial dynamin like GTPase)
- OTOA (otoancorin)
- OTOF (otoferlin)
- P2RX2 (purinergic receptor P2X 2)
- PAX3 (paired box 3)
- PCDH15 (protocadherin related 15)
- PJVK (pejvakin)
- POU3F4 (POU class 3 homeobox 4)
- POU4F3 (POU class 4 homeobox 3)
- PRPS1 (phosphoribosyl pyrophosphate synthetase 1)
- RDX (radixin)
- REST (RE1 silencing transcription factor)
- RIPOR2 (RHO family interacting cell polarization regulator 2)
- RPGR (retinitis pigmentosa GTPase regulator)
- SIX1 (SIX homeobox 1)
- SLC17A8 (solute carrier family 17 member 8)
- SLC26A5 (solute carrier family 26 member 5)
- SLC4A11 (solute carrier family 4 member 11)
- SMPX (small muscle protein X-linked)
- STRC (stereocilin)
- TECTA (tectorin alpha)
- TIMM8A (translocase of inner mitochondrial membrane 8A)
- TMC1 (transmembrane channel like 1)
- TMIE (transmembrane inner ear)
- TMPRSS3 (transmembrane serine protease 3)
- TRIOBP (TRIO and F-actin binding protein)
- TRMU (tRNA mitochondrial 2-thiouridylase)
- USH1C (USH1 protein network component harmonin)
- WHRN (whirlin)
